Organism: Homo sapiens
Source: TFLink, small-scale evidence

Targets (1):
- HOXC6 (homeobox C6): chromatin immunoprecipitation assay, inferred by curator [GTRD, TRRUST]; PMID 29087512, 27924024, 21683083

Transcription factor: KMT2C (lysine methyltransferase 2C)
